Phenotype: holoprosencephaly
Species: Mus musculus
Database: Mouse Genome Informatics, Mammalian Phenotype annotations of single-gene genotypes
Description: presence of a single forebrain hemisphere or lobe; often accompanied by a deficit in median facial development
Identifier: MP:0005157
Synonyms: HPE
Parent terms: is a abnormal brain development
Child terms with annotated genes: ethmocephaly (1); lobar holoprosencephaly (1); alobar holoprosencephaly (2); semilobar holoprosencephaly (2)

Genes whose perturbation gives this phenotype (53):
- Cc2d2a (coiled-coil and C2 domain containing 2A): Cc2d2a<Gt(AA0274)Wtsi>/Cc2d2a<Gt(AA0274)Wtsi> PMID:21725307
- Fat1 (FAT atypical cadherin 1): Fat1<tm1Cfc>/Fat1<tm1Cfc> PMID:12724416
- Stil (Scl/Tal1 interrupting locus): Stil<tm1Mku>/Stil<tm1Mku> PMID:10385121
- b2b508Clo: b2b508Clo/b2b508Clo
- Wdr11 (WD repeat domain 11): Wdr11<Gt(Ayu21-KBW205)Imeg>/Wdr11<Gt(Ayu21-KBW205)Imeg> PMID:29263200
- Cep164 (centrosomal protein 164): Cep164<tm1a(EUCOMM)Wtsi>/Cep164<tm1a(EUCOMM)Wtsi> PMID:29244804
- Lrp2 (low density lipoprotein receptor-related protein 2): Lrp2<tm1Her>/Lrp2<tm1Her> PMID:8710893; Lrp2<tm3Tew>/Lrp2<tm3Tew> PMID:20531455; Lrp2<27SH>/Lrp2<27SH> PMID:22555591
- Cripto (cripto, EGF-CFC family member): Cripto<tm1Mms>/Cripto<tm2Mms> PMID:16291788; Cripto<tm2Mms>/Cripto<tm2.1Mms> PMID:16291788
- b2b508.2Clo: b2b508.2Clo/b2b508.2Clo
- Dync2i1 (dynein 2 intermediate chain 1): Dync2i1<Tn(pb-Act-RFP)1.1Zhu>/Dync2i1<Tn(pb-Act-RFP)1.1Zhu> PMID:37228654
- Smo (smoothened, frizzled class receptor): Smo<rgsc2073>/Smo<rgsc2073> PMID:25760946
- B9d1 (B9 protein domain 1): B9d1<tm1a(EUCOMM)Wtsi>/B9d1<tm1a(EUCOMM)Wtsi> PMID:21763481
- Col2a1 (collagen, type II, alpha 1): Col2a1<tm1.1Ksec>/Col2a1<tm1.1Ksec> PMID:20730911
- Nodal (nodal growth differentiation factor): Nodal<tm1Mku>/Nodal<tm1.1Mku> PMID:11311163
- b2b2012Clo: b2b2012Clo/b2b2012Clo
- Pgap1 (post-GPI attachment to proteins 1): Pgap1<m1Nisw>/Pgap1<m1Nisw> PMID:23213481
- b2b2012.2Clo: b2b2012.2Clo/b2b2012.2Clo
- b2b370.1Clo: b2b370.1Clo/b2b370.1Clo
- Nosip (nitric oxide synthase interacting protein): Nosip<Gt(OST138992)Lex>/Nosip<Gt(OST138992)Lex> PMID:25546391
- Foxp4 (forkhead box P4): Foxp4<Gt(RRF116)Byg>/Foxp4<Gt(RRF116)Byg> PMID:22542185
- Ttbk2 (tau tubulin kinase 2): Ttbk2<tm1Dral>/Ttbk2<tm1Dral> PMID:30532139; Ttbk2<bby>/Ttbk2<bby> PMID:23141541
- Dctn5 (dynactin 5): Dctn5<b2b315Clo>/Dctn5<b2b315Clo>
- Foxh1 (forkhead box H1): Foxh1<tm1Jlw>/Foxh1<tm1Jlw> PMID:11358869
- Six3 (sine oculis-related homeobox 3): Six3<tm4(cre/ERT2)Gco>/Six3<+> PMID:18694563
- Dhx35 (DEAH-box helicase 35): Dhx35<tm1b(EUCOMM)Wtsi>/Dhx35<tm1b(EUCOMM)Wtsi>
- Katnb1 (katanin p80 (WD40-containing) subunit B 1): Katnb1<tm1a(EUCOMM)Hmgu>/Katnb1<tm1a(EUCOMM)Hmgu> PMID:25521379
- Smad2 (SMAD family member 2): Smad2<tm4(SMADH3)Rob>/Smad2<tm4(SMADH3)Rob> PMID:15630024
- b2b246Clo: b2b246Clo/b2b246Clo
- Tctn1 (tectonic family member 1): Tctn1<Gt(KST296)Byg>/Tctn1<Gt(KST296)Byg> PMID:16357211
- b2b370Clo: b2b370Clo/b2b370Clo
- Chtop (chromatin target of PRMT1): Chtop<tm1a(EUCOMM)Wtsi>/Chtop<tm1a(EUCOMM)Wtsi>
- Prdm15 (PR domain containing 15): Prdm15<tm1a(EUCOMM)Wtsi>/Prdm15<tm1a(EUCOMM)Wtsi> PMID:31950080
- Tctn3 (tectonic family member 3): Tctn3<tm2(Tctn1)Blnw>/Tctn3<tm2(Tctn1)Blnw> PMID:28800946; Tctn3<tm3(Tctn2)Blnw>/Tctn3<tm3(Tctn2)Blnw> PMID:28800946; Tctn3<tm1.2Blnw>/Tctn3<tm1.2Blnw> PMID:28800946
- Disp1 (dispatched RND transporter family member 1): Disp1<tm1Amc>/Disp1<tm1Amc> PMID:15269168; Disp1<icb>/Disp1<tm1Amc> PMID:15269168; Disp1<tm1Ptch>/Disp1<tm1Ptch> PMID:12421714
- Trappc10 (trafficking protein particle complex 10): Trappc10<b2b2416Clo>/Trappc10<b2b2416Clo>
- Crkl (Crk like proto-oncogene, adaptor protein): Crkl<snoopy>/Crkl<snoopy> PMID:23469164; Crkl<snoopy>/Crkl<snoopy> PMID:25565927
- Gas1 (growth arrest specific 1): Gas1<tm1Fan>/Gas1<tm1Fan> PMID:17525797
- Tgif1 (TGFB-induced factor homeobox 1): Tgif1<tm1Ychn>/Tgif1<+> PMID:17082251
- Hhat (hedgehog acyltransferase): Hhat<tm1Ptch>/Hhat<tm1Ptch> PMID:15075292; Hhat<tm2Ptch>/Hhat<tm2Ptch> PMID:15075292
- Pign (phosphatidylinositol glycan anchor biosynthesis, class N): Pign<m1Nisw>/Pign<m1Nisw> PMID:23213481
- Hic1 (hypermethylated in cancer 1): Hic1<tm1Sbb>/Hic1<tm1Sbb> PMID:10655551
- hlb549: hlb549/hlb549 PMID:16174781
- Ift172 (intraflagellar transport 172): Ift172<tm1Lmgd>/Ift172<tm1Lmgd> PMID:18930042
- Cdon (cell adhesion associated, oncogene regulated): Cdon<tm1Rsk>/Cdon<tm1Rsk> PMID:12620190; Cdon<tm2Rsk>/Cdon<tm2Rsk> PMID:12620190; Cdon<tm1Rsk>/Cdon<tm1Rsk> PMID:16648472; 1 more
- b2b1709Clo: b2b1709Clo/b2b1709Clo
- Zic2 (zinc finger protein of the cerebellum 2): Zic2<tm1Jaru>/Zic2<tm1Jaru> PMID:10677508; Zic2<Ku>/Zic2<Ku> PMID:18617531
- Morc2a (microrchidia 2A): Morc2a<em1(IMPC)Wtsi>/Morc2a<em1(IMPC)Wtsi>
- Shh (sonic hedgehog signaling molecule): Shh<tm1Chg>/Shh<tm1Chg> PMID:15105374; Shh<tm1Ptch>/Shh<tm1Ptch> PMID:15075292; Shh<tm1Amc>/Shh<tm1Amc> PMID:17504941
- Vax1 (ventral anterior homeobox 1): Vax1<tm1Pgr>/Vax1<tm1Pgr> PMID:10601036
- b2b383Clo: b2b383Clo/b2b383Clo
- Dync2h1 (dynein cytoplasmic 2 heavy chain 1): Dync2h1<b2b414Clo>/Dync2h1<b2b414Clo>
- Rpgrip1l (Rpgrip1-like): Rpgrip1l<tm1a(EUCOMM)Wtsi>/Rpgrip1l<tm1a(EUCOMM)Wtsi>
- Psph (phosphoserine phosphatase): Psph<tm1a(EUCOMM)Hmgu>/Psph<tm1a(EUCOMM)Hmgu>

Further genes annotated to more specific terms (4):
- Mks1 (MKS transition zone complex subunit 1)
- Otx2 (orthodenticle homeobox 2)
- Tmem67 (transmembrane protein 67)
- Twsg1 (twisted gastrulation BMP signaling modulator 1)
